Organism: Macaca mulatta
Source: Gene Ontology annotations
Aspect: biological process
Evidence codes: IEA electronic annotation

Genes annotated directly (1):
- CCR7 (C-C motif chemokine receptor 7): involved in, IEA

Further genes annotated to more specific terms (2):
- ZP3 (zona pellucida glycoprotein 3)
- MAMU-E (major histocompatibility complex, class I, E)

GO term: positive regulation of hypersensitivity
Any process that activates or increases the frequency, rate, or extent of hypersensitivity.
Identifier: GO:0002885
Synonyms: up regulation of hypersensitivity; up-regulation of hypersensitivity; upregulation of hypersensitivity
Parent terms: is a positive regulation of acute inflammatory response to antigenic stimulus; is a regulation of hypersensitivity
Regulates: positively regulates hypersensitivity
Child terms with annotated genes: positive regulation of type IV hypersensitivity (1); positive regulation of type II hypersensitivity (1)
